Organism: Homo sapiens
Source: Harmonizome dataset GO Biological Process Annotations 2023
Set type: biological process
Association: gene-biological process associations from curated gene annotations
Measurement: association by literature curation

Genes (13):
- ABCD1 (ATP binding cassette subfamily D member 1)
- ELOVL1 (ELOVL fatty acid elongase 1)
- ELOVL2 (ELOVL fatty acid elongase 2)
- ELOVL3 (ELOVL fatty acid elongase 3)
- ELOVL4 (ELOVL fatty acid elongase 4)
- ELOVL5 (ELOVL fatty acid elongase 5)
- ELOVL6 (ELOVL fatty acid elongase 6)
- ELOVL7 (ELOVL fatty acid elongase 7)
- HACD1 (3-hydroxyacyl-CoA dehydratase 1)
- HACD2 (3-hydroxyacyl-CoA dehydratase 2)
- HACD3 (3-hydroxyacyl-CoA dehydratase 3)
- HACD4 (3-hydroxyacyl-CoA dehydratase 4)
- TECR (trans-2,3-enoyl-CoA reductase)

Set: fatty acid elongation
The elongation of a fatty acid chain by the sequential addition of two-carbon units. (Gene Ontology, GO_0030497)
Link: http://amigo.geneontology.org/amigo/term/GO_0030497
